Compound: Flupirtine
Species: Homo sapiens
Database: DSigDB
Evidence: PubChem bioassay activity

Targets (9):
- CBX1 (chromobox 1): Potency 39.8107 uM
- CYP2D6 (cytochrome P450 family 2 subfamily D member 6 (gene/pseudogene)): Potency 31.6228 uM
- CYP3A4 (cytochrome P450 family 3 subfamily A member 4): Potency 7.9433 uM
- EHMT2 (euchromatic histone lysine methyltransferase 2): Potency 1.1917 uM
- EYA2 (EYA transcriptional coactivator and phosphatase 2): Potency 50.1187 uM
- GLS (glutaminase): Potency 12.5893 uM
- HIF1A (hypoxia inducible factor 1 subunit alpha): Potency 3.9811 uM
- RGS4 (regulator of G protein signaling 4): Potency 8.4288 uM
- VDR (vitamin D receptor): Potency 6.3096 uM
